Organism: Danio rerio
Source: FishEnrichr library Phenotype GeneRIF Predicted zscore
Set type: genes predicted for the term from their co-expression with genes already linked to it

Genes (80):
slit3 thbs4b mmp2 egfl6 and2 fbln1 mmp11a rpl5a sfrp2 hes1 cfl1l sp9 tfap2a wnt5b pdgfra dlx5a ackr3b col4a6 adgra2 hapln1a boc klf6a dlx3b bhlha9 dlx1a
twist3 col18a1a sparc wls net1 mdka disp1 loxl3b pax9 yap1 aqp3a col1a1a sox5 lum cyp26b1 smad1 itgav itga8 lamb1a fbn3 meis1b fzd2 mmp14a fgfrl1b ajuba
fgf10a mmp14b hmcn2 dlx4b plod1a dlx2a and1 vap col4a5 itgb1a mmp15a cdon creb3l2 fras1 col1a1b vwa2 adgrg6 frem3 gli2a frem2a bmp2a angptl2b col12a1b prdm5 fgfr2
kremen1 gli2b barx1 loxa myo1b

Set: pectoral fin fold
